# presynaptic endosome membrane

Organism: Homo sapiens
Source: Gene Ontology annotations
Aspect: cellular component
Evidence codes: IBA biological aspect of ancestor; IEA electronic annotation

The lipid bilayer surrounding a presynaptic endosome.

Genes annotated directly (2):
- VAMP4 (vesicle associated membrane protein 4): is active in, IBA; IEA
- VTI1B (vesicle transport through interaction with t-SNAREs 1B): is active in, IEA

Identifier: GO:0098954
Parent terms: is a endosome membrane; part of presynaptic endosome
